Organism: Mus musculus (genes given as human orthologs)
Source: Harmonizome dataset Allen Brain Atlas Adult Mouse Brain Tissue Gene Expression Profiles
Set type: tissue
Association: gene-tissue associations by differential expression of gene across tissues
Measurement: gene expression by in situ hybridization

High expression (167):
DDAH1, GPR151, VWA3B, IFNB1, FLNB, TLN2, SLC29A1, RAMP3, EPHA1, LAMC3, MRPS28, ERO1B, PLEKHG1, GSS, LRTM2, LEF1, PTPN4, SHC1, ADGRA1, NTNG1, ZMAT4, CCDC136, GABBR2, SYT9, IRAG1,
CACNB2, CTNNBIP1, OPRM1, TMEM131, MB21D2, CNTN4, ANAPC7, CTNNB1, PTPN3, ABHD12B, PRKCD, SNX31, SLC11A1, SAMD5, LYPD6, NECAB1, GABRA4, GPR12, INPP5A, SLC35E2B, FRYL, SLITRK6, HRH3, INPP4B, KCNC2,
WDR62, PAXX, WFIKKN2, EXTL3, RASL11A, GRID2IP, XYLT2, TTC19, SHISAL1, RAB3C, PRKCH, MYO5C, RSPO1, SNX29, MCUB, OSBPL5, ANKRD34C, AGFG1, STARD6, DYNC1LI1, L1CAM, CLMN, CREG1, PMVK, PEAK1,
RGS16, GJC1, SH3D19, PSTPIP1, ATOSB, CACNA1G, ZNF804A, AMOTL1, CHRNB2, VANGL1, PDP1, TECTA, ADARB1, RBFOX1, PPP4R4, TAFA4, KCNJ12, PRKCQ, GRM1, GTF2IRD1, EML3, SOCS6, NIN, AVPI1, RORA,
ESYT2, LHFPL6, GPR4, IYD, SCAI, CHST10, C11orf87, CCDC134, ZDHHC22, TCF7L2, GDPD5, MAOB, NT5DC3, ARL3, IAH1, RAB37, CHRNA4, GPC1, CLVS2, CLEC18B, SHC3, ADARB2, LRRTM1, IGF1R, GPR153,
NSMF, DLC1, CACNA1C, PHETA2, GDF11, CACNG4, AXIN2, PROX1, EML1, ZNF423, SHISA9, CTRC, ADAMTS19, ZNF579, LAMA5, PCDHA5, PRKG2, GLRX2, KRT18, STUM, TLCD4, MUSK, TSPAN4, SECISBP2L, TNNT1,
HDAC9, SPTLC2, ANO1, SERPINB4, NEK1, PHKA2, ZAP70, BOK, VAV2, ABHD13, SNTB1, MRGBP, TMEM150A, MICAL2, OXSR1, DOP1A, SEPTIN10

Low expression (139):
CAMP, DET1, MCEMP1, GRXCR2, IL2RG, BEST2, RHCG, PAX9, TNNI3K, LDOC1, RWDD2B, MTHFD2, RBL1, SAMD3, CD200R1, PCDHB14, DMBX1, ZG16, CCL1, CPA1, LYZL4, GOLGA4, ADAM33, PKD1L3, ITIH1,
EFHD1, APLF, PTPRU, SLC19A2, RYK, CYTIP, EPPIN-WFDC6, PLA2G4A, COX16, CCRL2, PAH, ASB2, SI, TMEM128, MAT1A, TNFSF15, GBA1, GARIN5A, PSMA8, CHRNB1, SSBP2, ZBTB14, LHX4, FOXB1, RAX,
PRSS12, GPT, GABRP, FGF4, LCA5L, SLC26A6, ARHGAP5, TAF1D, SRGAP3, MEI1, KCNC4, ADAM7, FGF19, EPB41L1, GMDS, BRICD5, SOX6, INTS7, ABCB7, PABPC4, WASHC1, WEE2, SLC5A11, GPR85, MMP19,
DKKL1, OTX1, GRIN3B, HSPA14, RCAN1, CCS, SLC26A8, RCCD1, STIL, STK40, PKIG, LSM12, EPS8L3, SLA, PGR, AURKC, AGTR1, PLXNA3, KRT34, CNOT6, SCN9A, MAPRE1, IZUMO1R, CHEK1, THBD,
CABYR, SLC22A13, RBMX2, NEK2, PON3, TRPV6, C5orf63, MTBP, NDST3, SLC17A4, HOXD10, C1orf56, COL6A1, ERAS, FRS3, TMC1, ZNF362, HARS1, SRMS, ALDH1L2, GFPT2, SLC2A9, MED9, ADCY7, HCRTR2,
MIA2, CYB561A3, GPR149, PKP3, DLX2, HTR3B, ADAM2, FRG1, ADAMTSL5, KLHL31, ZNF420, SERPINI1, IHH, DDIT4L

Gene list: Thalamus, polymodal association cortex related
